# kidney failure

Organism: Mus musculus
Source: Mouse Genome Informatics, Mammalian Phenotype annotations of single-gene genotypes

failure of the kidneys to adequately filter toxins and waste products from the blood; classified as acute (as in acute kidney injury) or chronic (as in chronic kidney disease); a number of other diseases or health problems may cause either form of renal failure to occur

Genes whose perturbation gives this phenotype (46):
- Actn4 (actinin alpha 4): Actn4<tm1Mrpk>/Actn4<tm1Mrpk> PMID:12782671
- Agxt (alanine-glyoxylate aminotransferase): Agxt<tm1Ull>/Agxt<tm1Ull> PMID:17110443
- Aprt (adenine phosphoribosyl transferase): Aprt<tm1Vri>/Aprt<tm1Vri> PMID:9776749
- Aqp11 (aquaporin 11): Aqp11<tm1Lex>/Aqp11<tm1Lex> PMID:16107722; Aqp11<sjds>/Aqp11<sjds> PMID:18701606; Aqp11<tm1Lex>/Aqp11<tm1Lex> PMID:18701606
- Arhgdia (Rho GDP dissociation inhibitor alpha): Arhgdia<tm1Ytk>/Arhgdia<tm1Ytk> PMID:10498891
- Bcl2 (B cell leukemia/lymphoma 2): Bcl2<tm1Dlo>/Bcl2<tm1Dlo> PMID:9794553; Bcl2<tm1Sjk>/Bcl2<tm1Sjk> PMID:7840250
- Bicc1 (BicC family RNA binding protein 1): Bicc1<jcpk-bpk>/Bicc1<jcpk-bpk> PMID:8476712; Bicc1<tm1Bdc>/Bicc1<tm1Bdc> PMID:19666828
- Ccni (cyclin I): Ccni<tm1Jro>/Ccni<tm1Jro> PMID:16847066
- Cd151 (CD151 antigen): Cd151<tm1Nki>/Cd151<tm1Nki> PMID:17015618; Cd151<tm1Lka>/Cd151<tm1Lka> PMID:18787104
- Cd2ap (CD2-associated protein): Cd2ap<em1Irgu>/Cd2ap<em1Irgu> PMID:30612599
- Cdkn1a (cyclin dependent kinase inhibitor 1A): Cdkn1a<tm1Tyj>/Cdkn1a<tm1Tyj> PMID:11507077
- Col4a3 (collagen, type IV, alpha 3): Col4a3<tm1Jhm>/Col4a3<tm1Jhm> PMID:8947561; Col4a3<tm1Dec>/Col4a3<tm1Dec> PMID:20197625
- Col4a4 (collagen, type IV, alpha 4): Col4a4<m1Btlr>/Col4a4<m1Btlr> PMID:21196518; Col4a4<m1H>/Col4a4<m1H> PMID:31892712
- Dnase1 (deoxyribonuclease I): Dnase1<tm1Tmo>/Dnase1<tm1Tmo> PMID:15647342
- Fas (Fas cell surface death receptor): Fas<lpr>/Fas<lpr> PMID:16541466
- Glis2 (GLIS family zinc finger 2): Glis2<tm1Amj>/Glis2<tm1Amj> PMID:18227149
- Gne (glucosamine (UDP-N-acetyl)-2-epimerase/N-acetylmannosamine kinase): Gne<tm1.1Masn>/Gne<tm1.1Masn> PMID:22253810
- Grhpr (glyoxylate reductase/hydroxypyruvate reductase): Grhpr<Gt(OST383093)Lex>/Grhpr<Gt(OST383093)Lex> PMID:22189945
- Hmox1 (heme oxygenase 1): Hmox1<tm1Poss>/Hmox1<tm1Poss> PMID:10807584
- Invs (inversin): Invs<inv>/Invs<inv> PMID:15213262
- Lama5 (laminin, alpha 5): Lama5<tm3Jhm>/Lama5<tm3Jhm> PMID:16790509
- Lamc1 (laminin, gamma 1): Lamc1<tm1Umr>/Lamc1<tm1Umr> PMID:12015298
- Magi2 (membrane associated guanylate kinase, WW and PDZ domain containing 2): Magi2<tm1Key>/Magi2<tm1Key> PMID:25271328
- Mdk (midkine): Mdk<tm1Tmu>/Mdk<tm1Tmu> PMID:15509530
- Mocos (molybdenum cofactor sulfurase): Mocos<em2(IMPC)Ics>/Mocos<em2(IMPC)Ics> PMID:35372998
- Mocs2 (molybdenum cofactor synthesis 2): Mocs2<tm1(KOMP)Vlcg>/Mocs2<tm1(KOMP)Vlcg> PMID:27138983
- Mpv17 (MpV17 mitochondrial inner membrane protein): Mpv17/Mpv17
- Nos3 (nitric oxide synthase 3, endothelial cell): Nos3<tm1Unc>/Nos3<tm1Unc> PMID:19036847
- Nphs2 (nephrosis 2, podocin): Nphs2<tm1Antc>/Nphs2<tm1Antc> PMID:14701729
- Pax2 (paired box 2): Pax2<tm2(Pax5)Mbu>/Pax2<tm2(Pax5)Mbu> PMID:10934015
- Pik3c2a (phosphatidylinositol-4-phosphate 3-kinase catalytic subunit type 2 alpha): Pik3c2a<Gt(OST288105)Lex>/Pik3c2a<Gt(OST288105)Lex> PMID:20974805
- Pkd1 (polycystin 1, transient receptor potential channel interacting): Pkd1<tm1Shh>/Pkd1<tm1.1Pcha> PMID:23064367
- Pkd2 (polycystin 2, transient receptor potential cation channel): Pkd2<tm1Som>/Pkd2<tm2Som> PMID:10615132
- Pou3f3 (POU domain, class 3, transcription factor 3): Pou3f3<tm1Tno>/Pou3f3<tm1Tno> PMID:12925600
- Ptgs2 (prostaglandin-endoperoxide synthase 2): Ptgs2<tm1Jed>/Ptgs2<tm1Jed> PMID:7477380; Ptgs2<tm1Jed>/Ptgs2<tm1Jed> PMID:11115063; Ptgs2<tm1Unc>/Ptgs2<tm1Unc> PMID:11115063
- Ptprc (protein tyrosine phosphatase receptor type C): Ptprc<tm1Weis>/Ptprc<tm1Weis> PMID:11163182
- Rrm2b (ribonucleotide reductase M2 B (TP53 inducible)): Rrm2b<tm1Ynak>/Rrm2b<tm1Ynak> PMID:12858174; Rrm2b<Gt(OST85254)Lex>/Rrm2b<Gt(OST85254)Lex> PMID:15723268
- Slc12a1 (solute carrier family 12, member 1): Slc12a1<tm1Tkh>/Slc12a1<tm1Tkh> PMID:10779555
- Tal1 (T cell acute lymphocytic leukemia 1): Tal1<Hpt>/Tal1<+> PMID:1836514
- Tns1 (tensin 1): Tns1<tm1Efu>/Tns1<tm1Efu> PMID:9087448
- Txnip (thioredoxin interacting protein): Txnip<tm1Jjy>/Txnip<tm1Jjy> PMID:16254043
- Umod (uromodulin): Umod<tm1.1Rvt>/Umod<+> PMID:28325753; Umod<tm1.1Rvt>/Umod<tm1.1Rvt> PMID:28325753; Umod<em1Duf>/Umod<+> PMID:28990932
- Wnt4 (WNT family member 4): Wnt4<tm1Amc>/Wnt4<tm1Amc> PMID:7990960
- Wt1 (WT1 transcription factor): Wt1<tm2Hst>/Wt1<+> PMID:10077614
- Wwtr1 (WW domain containing transcription regulator 1): Wwtr1<tm1Whun>/Wwtr1<tm1Whun> PMID:17251353
- Xdh (xanthine dehydrogenase): Xdh<tm1Fink>/Xdh<tm1Fink> PMID:19667249

Identifier: MP:0003606
Synonyms: renal failure
Parent terms: is a abnormal kidney physiology
